SETD9
Homo sapiens, miEAA, NPInter mature

microRNAs (10):
hsa-miR-200b-3p hsa-miR-452-3p hsa-miR-4676-3p hsa-miR-670-3p hsa-miR-200c-3p hsa-miR-892c-3p hsa-miR-186-3p hsa-miR-22-3p hsa-miR-431-5p hsa-miR-429
